familial retinoblastoma
Homo sapiens, Harmonizome dataset DISEASES Text-mining Gene-Disease Association Evidence Scores

Set type: disease
Association: gene-disease associations from automated text-mining of biomedical literature
Measurement: association by text-mining

Genes (21):
- RB1 (RB transcriptional corepressor 1)
- ESD (esterase D)
- PDE6G (phosphodiesterase 6G)
- MED4 (mediator complex subunit 4)
- RECQL4 (RecQ like helicase 4)
- MDM4 (MDM4 regulator of p53)
- ASPN (asporin)
- NDUFS3 (NADH:ubiquinone oxidoreductase core subunit S3)
- APRT (adenine phosphoribosyltransferase)
- MDM2 (MDM2 proto-oncogene)
- TP53 (tumor protein p53)
- CDKN1C (cyclin dependent kinase inhibitor 1C)
- MSH2 (mutS homolog 2)
- STK11 (serine/threonine kinase 11)
- XPA (XPA, DNA damage recognition and repair factor)
- MAOA (monoamine oxidase A)
- FGD1 (FYVE, RhoGEF and PH domain containing 1)
- MLH1 (mutL homolog 1)
- PTEN (phosphatase and tensin homolog)
- MKI67 (marker of proliferation Ki-67)
- TSC2 (TSC complex subunit 2)
